Organism: Mus musculus
Source: Mouse Genome Informatics, Mammalian Phenotype annotations of single-gene genotypes

Genes whose perturbation gives this phenotype (44):
- 6820408C15Rik (RIKEN cDNA 6820408C15 gene): 6820408C15Rik<em1(IMPC)Mbp>/6820408C15Rik<em1(IMPC)Mbp>
- Ap2s1 (adaptor-related protein complex 2, sigma 1 subunit): Ap2s1<em1(IMPC)Tcp>/Ap2s1<+>
- C1qtnf1 (C1q and tumor necrosis factor related protein 1): C1qtnf1<em1(IMPC)Mbp>/C1qtnf1<em1(IMPC)Mbp>
- Camkv (CaM kinase-like vesicle-associated): Camkv<em1(IMPC)Mbp>/Camkv<em1(IMPC)Mbp>
- Casp2 (caspase 2): Casp2<em1(IMPC)Mbp>/Casp2<em1(IMPC)Mbp>
- Chsy1 (chondroitin sulfate synthase 1): Chsy1<em1(IMPC)Mbp>/Chsy1<em1(IMPC)Mbp>
- Cnr2 (cannabinoid receptor 2): Cnr2<em1(IMPC)Mbp>/Cnr2<em1(IMPC)Mbp>
- Ctrc (chymotrypsin C): Ctrc<tm1b(EUCOMM)Hmgu>/Ctrc<tm1b(EUCOMM)Hmgu>
- Eppin (epididymal peptidase inhibitor): Eppin<em1(IMPC)Mbp>/Eppin<em1(IMPC)Mbp>
- Fnip1 (folliculin interacting protein 1): Fnip1<em1(IMPC)Ccpcz>/Fnip1<em1(IMPC)Ccpcz>
- Gopc (golgi associated PDZ and coiled-coil motif containing): Gopc<tm1e.1(EUCOMM)Wtsi>/Gopc<+>
- Got2 (glutamatic-oxaloacetic transaminase 2, mitochondrial): Got2<em1(IMPC)Mbp>/Got2<+>
- Gucy1b1 (guanylate cyclase 1, soluble, beta 1): Gucy1b1<tm1.1Frb>/Gucy1b1<tm1.1Frb> PMID:17452643
- Ica1 (islet cell autoantigen 1): Ica1<tm1b(EUCOMM)Wtsi>/Ica1<tm1b(EUCOMM)Wtsi>
- Ica1l (islet cell autoantigen 1-like): Ica1l<tm1b(EUCOMM)Hmgu>/Ica1l<tm1b(EUCOMM)Hmgu>
- Irag1 (inositol 1,4,5-triphosphate receptor associated 1): Irag1<em1(IMPC)Ccpcz>/Irag1<em1(IMPC)Ccpcz>
- Kbtbd12 (kelch repeat and BTB (POZ) domain containing 12): Kbtbd12<em1(IMPC)Mbp>/Kbtbd12<em1(IMPC)Mbp>
- Kcnn4 (potassium intermediate/small conductance calcium-activated channel, subfamily N, member 4): Kcnn4<em1(IMPC)Ccpcz>/Kcnn4<em1(IMPC)Ccpcz>
- Kit (Kit proto-oncogene receptor tyrosine kinase): Kit<tm2Bsm>/Kit<+> PMID:12754375
- Klrb1 (killer cell lectin-like receptor subfamily B member 1): Klrb1<tm1b(EUCOMM)Wtsi>/Klrb1<tm1b(EUCOMM)Wtsi>
- Mgst2 (microsomal glutathione S-transferase 2): Mgst2<em1(IMPC)Mbp>/Mgst2<em1(IMPC)Mbp>
- Mllt10 (myeloid/lymphoid or mixed-lineage leukemia; translocated to, 10): Mllt10<em1(IMPC)Mbp>/Mllt10<+>
- Myoz1 (myozenin 1): Myoz1<tm1b(EUCOMM)Hmgu>/Myoz1<tm1b(EUCOMM)Hmgu>
- Nup35 (nucleoporin 35): Nup35<tm1b(EUCOMM)Wtsi>/Nup35<+>
- Or1e1c (olfactory receptor family 1 subfamily E member 1C): Or1e1c<em1(IMPC)Mbp>/Or1e1c<em1(IMPC)Mbp>
- Or1e32 (olfactory receptor family 1 subfamily E member 32): Or1e32<em1(IMPC)Mbp>/Or1e32<em1(IMPC)Mbp>
- Pan3 (PAN3 poly(A) specific ribonuclease subunit): Pan3<em1(IMPC)Tcp>/Pan3<+>
- Prox2 (prospero homeobox 2): Prox2<em1(IMPC)Hmgu>/Prox2<em1(IMPC)Hmgu>
- Ptgs1 (prostaglandin-endoperoxide synthase 1): Ptgs1<em1(IMPC)Mbp>/Ptgs1<em1(IMPC)Mbp>
- Scmh1 (Scm polycomb group homolog 1): Scmh1<tm1e.1(EUCOMM)Hmgu>/Scmh1<tm1e.1(EUCOMM)Hmgu>
- Sema6c (sema domain, transmembrane domain (TM), and cytoplasmic domain, (semaphorin) 6C): Sema6c<em1(IMPC)Mbp>/Sema6c<em1(IMPC)Mbp>
- Six1 (sine oculis-related homeobox 1): Six1<em1(IMPC)Mbp>/Six1<+>
- Slc22a4 (solute carrier family 22 (organic cation transporter), member 4): Slc22a4<tm1.1(KOMP)Vlcg>/Slc22a4<tm1.1(KOMP)Vlcg>
- Slc29a3 (solute carrier family 29 (nucleoside transporters), member 3): Slc29a3<em1(IMPC)Mbp>/Slc29a3<em1(IMPC)Mbp>
- Slc49a4 (solute carrier family 49 member 4): Slc49a4<em1(IMPC)Mbp>/Slc49a4<em1(IMPC)Mbp>
- Tbl1xr1 (Tbl1x/y related 1): Tbl1xr1<tm1b(EUCOMM)Hmgu>/Tbl1xr1<+>
- Thg1l (tRNA-histidine guanylyltransferase 1-like (S. cerevisiae)): Thg1l<tm1b(EUCOMM)Wtsi>/Thg1l<+>
- Tlr4 (toll-like receptor 4): Tlr4<tm1.1(KOMP)Vlcg>/Tlr4<tm1.1(KOMP)Vlcg>
- Tmcc2 (transmembrane and coiled-coil domains 2): Tmcc2<em1(IMPC)Mbp>/Tmcc2<+>
- Tmem248 (transmembrane protein 248): Tmem248<tm1.1(KOMP)Vlcg>/Tmem248<tm1.1(KOMP)Vlcg>
- Uqcrh (ubiquinol-cytochrome c reductase hinge protein): Uqcrh<tm1b(EUCOMM)Wtsi>/Uqcrh<+>
- Vipr1 (vasoactive intestinal peptide receptor 1): Vipr1<tm1Msod>/Vipr1<tm1Msod> PMID:21697765
- Wrnip1 (Werner helicase interacting protein 1): Wrnip1<tm1b(EUCOMM)Wtsi>/Wrnip1<tm1b(EUCOMM)Wtsi>
- Zfp61 (zinc finger protein 61): Zfp61<tm1b(EUCOMM)Hmgu>/Zfp61<tm1b(EUCOMM)Hmgu>

Phenotype: enlarged cecum
increased size of the large sac at the ileum and large intestine junction
Identifier: MP:0009476
Synonyms: enlarged caecum; increased cecum size
Parent terms: is a abnormal cecum morphology
